# RP4-799P18.4

Organism: Homo sapiens
Source: miEAA, NPInter mature

microRNAs (1):
- hsa-miR-106a-3p
